# DM27 (uncharacterized protein)

Organism: Drosophila melanogaster
Source: TFLink, small- and large-scale evidence

Targets (20):
- CenG1A (Centaurin gamma 1A)
- CG34126 (uncharacterized protein)
- CG34126-RB
- CG4497 (uncharacterized protein)
- CG8892 (uncharacterized protein)
- Chro (Chromator)
- E(z) (Enhancer of zeste)
- eIF2Bbeta (eukaryotic translation initiation factor 2B subunit beta)
- elav (embryonic lethal abnormal vision)
- HmgZ (HMG protein Z)
- Mkk4 (MAP kinase kinase 4)
- mRpS23 (mitochondrial ribosomal protein S23)
- ph-d (polyhomeotic distal)
- ph-d-RB
- PlexA (Plexin A)
- plexA-RB
- Shc (SHC-adaptor protein)
- SLIRP2 (SRA stem-loop interacting RNA binding protein 2)
- Ssl1 (Suppressor of stem-loop mutation)
- Ugalt (UDP-galactose transporter)
